regulation of cell differentiation involved in embryonic placenta development
Canis lupus familiaris, Gene Ontology annotations

Any process that modulates the rate, frequency or extent of cell differentiation that contributes to the progression of the placenta over time, from its initial condition to its mature state.

Identifier: GO:0060800
Parent terms: is a regulation of cell differentiation; is a regulation of reproductive process
Regulates: regulates cell differentiation involved in embryonic placenta development
Aspect: biological process
Evidence codes: IEA electronic annotation

Genes annotated directly (1):
- GCM1 (glial cells missing transcription factor 1): involved in, IEA
